microRNA set: NFYB
Species: Homo sapiens
Database: miEAA, miRTarBase mature

microRNAs (19):
hsa-miR-92b-3p, hsa-miR-32-5p, hsa-miR-28-3p, hsa-miR-6088, hsa-miR-92a-3p, hsa-miR-25-3p, hsa-miR-137-3p, hsa-miR-363-3p, hsa-miR-4699-3p, hsa-miR-30c-5p, hsa-miR-4756-3p, hsa-miR-3678-3p, hsa-miR-367-3p, hsa-miR-143-3p, hsa-miR-181a-5p, hsa-miR-1273h-3p, hsa-miR-485-3p, hsa-miR-4770, hsa-miR-2467-3p
